Organism: Mus musculus
Source: Alliance of Genome Resources curated wild-type expression
Aspect: anatomical structure

Genes expressed here (3):
- Wnt9b (WNT family member 9B): (TS19, RNA in situ) PMID:24852367; (TS17, RNA in situ) PMID:24852367
- Edn1 (endothelin 1): (TS19, RNA in situ) PMID:8575440; (TS17, RNA in situ) PMID:8575440
- Foxp1 (forkhead box P1): (TS19, RNA in situ) PMID:26969076

Further genes annotated to more specific terms (9):
- Fgf8 (fibroblast growth factor 8)
- Sfrp2 (secreted frizzled-related protein 2)
- Fgf10 (fibroblast growth factor 10)
- Map3k5 (mitogen-activated protein kinase kinase kinase 5)
- Hoxb3os (homeobox B3 and homeobox B2, opposite strand)
- Nog (noggin)
- Dusp6 (dual specificity phosphatase 6)
- Hoxa2 (homeobox A2)
- Zfp704 (zinc finger protein 704)

Structure: branchial arch epithelium
Identifier: EMAPA:35401
Parent terms: is a epithelium; part of branchial arch
Child terms with annotated genes: 2nd branchial arch epithelium (4); branchial groove epithelium (6)
